ZNF438 (zinc finger protein 438)
Homo sapiens, ChEA3 tissue library, prostate

Content: genes co-expressed with the factor in samples of this tissue

Co-expressed genes (300):
POU5F1P5, LRRC18, DDX10P1, CH25H, MS4A14, OR7E128P, AL356053.1, IGSF22, CTB-1144G6.5, RP11-494K3.2, RP11-472I20.6, AC108448.2, RP11-420K10.1, RP11-317F20.2, RP11-167N4.4, AP000857.2, RP11-484D2.3, NDUFA3P2, EIF4A2P2, ATP6V1G1P4, EIF4A1P11, OR51C4P, MS4A18, RP11-91P24.1, SDCBPP1,
OR10V3P, PHB1P9, RP11-691F15.1, PHACTR2P1, RBM17P4, OR11L1, BANF1P3, RP11-504G3.4, RP11-399K21.5, OR51B8P, RPL23AP22, RP11-351O1.3, PRELID1P3, RP4-640E24.1, CTD-2384B9.1, RP11-697H9.5, UCP3, CYCSP34, PPIAP30, IGKV1OR10-1, YY1P1, RP11-613F22.6, CTD-2381F24.1, RP11-432I13.6, OR51H2P,
CUBNP3, CD5, LDHAL6FP, TSPAN32, VENTX, RP11-34E5.4, ANKRD30BP3, OR51B2, RP11-549L6.2, OR51T1, RPL39P26, OR51R1P, CACYBPP1, RP11-295P9.2, KRT8P49, SDHCP2, EIF4A1P8, PNLIPP1, COX6CP15, AC024067.1, OR51F5P, LDHAL6A, RP11-91P24.3, OR52M1, NUTF2P5,
OR51A10P, OR51J1, SPA17P1, OR51L1, RP11-568G11.5, AP002381.2, RP11-205A8.3, TBPL2, MARCKSL1P1, PPP1R1AP1, RP11-474D14.2, HNRNPRP1, MMP26, MTCO2P23, OR7M1P, MROH9, KCNK7, NODAL, OR51H1, NEBL, RP11-438N5.4, AC018463.4, RP11-397P13.7, RP4-635A23.3, OR51F2,
BTBD18, HNRNPA1P76, RP11-208P4.1, RP11-541M12.3, RP1-308E4.1, OR51G1, OR2T35, OR51I1, NUTM2HP, RNFT1P2, OR52J1P, OR52I1, XXBAC-B562F10.11, RP11-119F7.3, RAB42P1, CYCSP28, OR14K1, RP11-574K11.27, RP11-631M21.7, ELOBP4, RPL5P30, MS4A6E, RP11-241I20.1, RP11-730A19.9, RSU1P3,
KATNBL1P2, HNRNPA1P53, RP11-671E7.1, RP11-255B23.1, RP11-162G10.1, RP11-452K12.6, RP11-301M17.2, RP11-809N8.5, SEC14L1P1, YPEL5P2, NBPF2P, KCNIP2, ZNF101P2, AP000662.9, RP11-727F15.14, RPL12P31, HNRNPA3P9, OR51A7, RP11-167P22.4, RP11-142C4.4, OR51N1P, GLRX3P2, RP11-137L10.5, OR51P1P, TSHB,
RP11-293G6__B.8, CHRNA10, RP11-481A20.10, SHLD2P2, RP1-102G20.2, RP11-882I15.1, ZP1, AKR1B1P1, RP11-809N8.6, RP11-677N16.1, SF3A3P1, RP11-851M3.1, CTD-3236F5.1, APOBEC4, RP11-349G13.1, NDUFA8P1, CTD-2010I16.1, CROCCP5, MRPS6P2, GLYATL1B, SNRPGP5, RP11-380G5.3, RP11-526K21.2, RP11-339B9.1, MTATP8P1,
CTD-2325K12.1, OR52W1, AKR1C6P, HMGB1P7, RP11-666A1.4, PIGCP1, OR51A3P, HDAC1P1, OR5B21, RP11-183E9.2, RP4-635A23.4, RP11-707G14.8, CFAP43, MTRNR2L2, OR52R1, CIMAP1A, FMO7P, RPL35AP23, RBBP4P1, OR5P1P, GLYATL1P1, UBQLN3, TPT1P10, RAC1P7, OR51A6P,
TARDBPP2, SLC22A24, OR51A8P, ARL5AP2, NRBF2P5, MTCO3P42, SAXO4, RP11-517P14.7, OR51A4, RP11-959F10.5, OR6F1, RPL7P36, SUMO1P3, RP11-302K17.3, PDSS1P1, SFR1P1, FMO6P, OR2X1P, OR52H1, RP5-901A4.4, HMGB4, RP11-326C3.16, OR14I1, H2AZP4, RP11-119F19.4,
RP11-585F1.8, RP11-263C24.3, OR56B4, AC079781.7, LINC00328-2P, SMTNL1, GPR52, OR52I2, H3P36, LINC02881, OR10V2P, FLRT1, CLDN19, OR5P2, OSTCP5, CFAP58, ACCSL, AMD1P1, RP11-235D19.4, SSX13P, HMGN2P35, MTCO2P12, MTND3P22, DEFB108B, PRR13P2,
MRPS10P1, RP11-959F10.4, RP11-397P13.6, EBAG9P1, MRPL35P2, OR7E117P, CTAGE7P, RPS29P20, SLC22A6, RP11-330C7.4, MTCO3P39, EIF4BP2, RP11-293B7.1, ALDH7A1P4, FREY1, RP1-145M24.1, RP11-310E22.6, RP11-438N5.2, RPL17P50, RP11-713H12.2, RP11-797J4.1, RP11-114G11.3, RP11-747H12.7, C11orf40, TMEM273,
OR5P4P, BLNK, CC2D2B, MS4A12, RP11-467I20.4, RP11-211A18.2, FTH1P11, RP11-309P22.1, RP11-12J10.3, APBB1IP, MTND1P34, OR51F1, OR2W5, CCND2P1, CFL1P2, AC090625.1, FXYD6P2, RP11-395G17.1, RP11-170L9.1, ZNF33BP1, SAR1AP3, WIZP1, RP11-457D20.2, RP11-19N8.3, RP3-399J4.4
